ZBTB16 (zinc finger and BTB domain containing 16)
Homo sapiens, TransmiR v3, ChIP-seq

Level 1: binding at a predicted promoter (22):
- hsa-mir-10392
- hsa-mir-12136
- hsa-mir-1233-2
- hsa-mir-126
- hsa-mir-1271
- hsa-mir-1976
- hsa-mir-21
- hsa-mir-2861
- hsa-mir-320e
- hsa-mir-3652
- hsa-mir-3678
- hsa-mir-3960
- hsa-mir-4420
- hsa-mir-4425
- hsa-mir-4526
- hsa-mir-4746
- hsa-mir-5190
- hsa-mir-5194
- hsa-mir-5584
- hsa-mir-5696
- hsa-mir-6516
- hsa-mir-7-1

Level 2: binding at a promoter supported by high-throughput data (32):
hsa-mir-4438, hsa-mir-4642, hsa-mir-4479, hsa-mir-4523, hsa-mir-6793, hsa-mir-4748, hsa-mir-6785, hsa-mir-98, hsa-mir-30e, hsa-mir-6857, hsa-mir-4485, hsa-mir-4655, hsa-mir-4706, hsa-let-7f-2, hsa-mir-30c-1, hsa-mir-301a, hsa-mir-3162, hsa-mir-1255b-2, hsa-mir-3944, hsa-mir-3940, hsa-mir-933, hsa-mir-4506, hsa-mir-4470, hsa-mir-5706, hsa-mir-638,
hsa-mir-454, hsa-mir-6847, hsa-mir-4727, hsa-mir-6797, hsa-mir-7111, hsa-mir-32, hsa-mir-3130-2
